Relations of Homo sapiens GPATCH1 in curated interaction databases, through Pathway Commons

GPATCH1 interacts with APP (BioGRID) [PMID 21832049]; ARL4D (BioGRID) [PMID 35844135]; BCAS2 (BioGRID) [PMID 33961781]; BICD1 (BioGRID) [PMID 28718761]; BICD2 (BioGRID) [PMID 28718761]; CC2D2A (IntAct/BioGRID) [PMID 26638075]; CCDC12 (BioGRID) [PMID 33961781]; CCNF (BioGRID) [PMID 36114006]; CENPJ (IntAct/BioGRID) [PMID 26638075]; CEP104 (IntAct/BioGRID) [PMID 26638075]; CEP120 (IntAct/BioGRID) [PMID 26638075]; CEP128 (IntAct/BioGRID) [PMID 26638075]; CEP135 (IntAct/BioGRID) [PMID 26638075, 34079125]; CEP152 (IntAct/BioGRID) [PMID 26638075]; CEP162 (IntAct/BioGRID) [PMID 26638075]; CEP19 (IntAct/BioGRID) [PMID 26638075]; CEP290 (IntAct/BioGRID) [PMID 26638075]; CEP43 (IntAct/BioGRID) [PMID 26638075]; CEP44 (IntAct/BioGRID) [PMID 26638075]; CEP89 (IntAct/BioGRID) [PMID 26638075]; CIAO1 (BioGRID) [PMID 37689310]; CNTRL (IntAct/BioGRID) [PMID 26638075]; DCAF12 (BioGRID) [PMID 37689310]; DCAF4 (BioGRID) [PMID 37689310]; DCTN1 (IntAct/BioGRID) [PMID 26638075].
GPATCH1 interacts with DHX8 (BioGRID) [PMID 34079125]; DNAJC17 (BioGRID) [PMID 33961781]; EAPP (IntAct/BioGRID) [PMID 26186194, 28514442, 33961781]; EFTUD2 (BioGRID) [PMID 33961781]; ESR2 (BioGRID) [PMID 29509190]; FBF1 (IntAct/BioGRID) [PMID 26638075]; H4C1 (BioGRID) [PMID 30804502]; H4C11 (BioGRID) [PMID 30804502]; H4C12 (BioGRID) [PMID 30804502]; H4C13 (BioGRID) [PMID 30804502]; H4C14 (BioGRID) [PMID 30804502]; H4C15 (BioGRID) [PMID 30804502]; H4C16 (BioGRID) [PMID 30804502]; H4C2 (BioGRID) [PMID 30804502]; H4C3 (BioGRID) [PMID 30804502]; H4C4 (BioGRID) [PMID 30804502]; H4C5 (BioGRID) [PMID 30804502]; H4C6 (BioGRID) [PMID 30804502]; H4C8 (BioGRID) [PMID 30804502]; H4C9 (BioGRID) [PMID 30804502]; HECTD1 (BioGRID) [PMID 29511261]; HOOK1 (BioGRID) [PMID 28718761]; HOOK3 (BioGRID) [PMID 28718761]; ISY1 (BioGRID) [PMID 33961781]; KIAA1143 (IntAct/BioGRID) [PMID 28514442, 33961781].
GPATCH1 interacts with LCA5 (IntAct/BioGRID) [PMID 26638075]; LGR4 (BioGRID) [PMID 24639526]; LMNA (BioGRID) [PMID 22412018]; MYCN (BioGRID) [PMID 35013218]; NAA40 (BioGRID) [PMID 33916271]; NDN (BioGRID) [PMID 32529326]; NIN (IntAct/BioGRID) [PMID 26638075]; NINL (IntAct/BioGRID) [PMID 26638075]; NKAPD1 (IntAct/BioGRID) [PMID 28514442, 33961781]; NLE1 (BioGRID) [PMID 37689310]; NPHP1 (IntAct/BioGRID) [PMID 26638075]; NUMA1 (IntAct) [PMID 30021884]; NUP43 (BioGRID) [PMID 37689310]; ODF2 (IntAct/BioGRID) [PMID 26638075]; OFD1 (IntAct/BioGRID) [PMID 26638075]; PCM1 (IntAct/BioGRID) [PMID 26638075]; PLEKHA4 (BioGRID) [PMID 31091453]; PLRG1 (IntAct/BioGRID) [PMID 28514442, 33961781]; PPIE (IntAct/BioGRID) [PMID 26186194, 28514442, 33961781]; PPIL1 (BioGRID) [PMID 33961781]; PRPF19 (IntAct/BioGRID) [PMID 28514442, 33961781]; RBBP5 (BioGRID) [PMID 37689310]; RBM39 (BioGRID) [PMID 22939629]; RET (BioGRID) [PMID 26638075]; RICTOR (BioGRID) [PMID 35973513].
GPATCH1 interacts with RPGRIP1 (IntAct/BioGRID) [PMID 26638075]; RPGRIP1L (IntAct/BioGRID) [PMID 26638075]; RPS8 (BioGRID) [PMID 22939629]; SASS6 (IntAct/BioGRID) [PMID 26638075]; SEC62 (BioGRID) [PMID 32788342]; SIRT6 (BioGRID) [PMID 34244565]; SNIP1 (BioGRID) [PMID 30404004]; SNRNP40 (BioGRID) [PMID 33961781, 37689310]; SNRPB (BioGRID) [PMID 33961781]; SNRPD3 (BioGRID) [PMID 33961781]; SNRPE (IntAct/BioGRID) [PMID 28514442, 33961781]; SNRPF (IntAct/BioGRID) [PMID 28514442, 33961781]; SNRPG (BioGRID) [PMID 28514442, 33961781]; SNRPGP15 (IntAct) [PMID 28514442]; SNRPN (IntAct/BioGRID) [PMID 28514442, 33961781]; SNW1 (BioGRID) [PMID 33961781]; SSX2IP (IntAct/BioGRID) [PMID 26638075]; STIL (IntAct/BioGRID) [PMID 26638075]; SYF2 (IntAct/BioGRID) [PMID 28514442, 33961781]; SYNE3 (BioGRID) [PMID 34079125]; TIPARP (BioGRID) [PMID 35439318]; TLE3 (BioGRID) [PMID 37689310]; TLK2 (IntAct) [PMID 33323470]; TOMM20 (IntAct/BioGRID) [PMID 29568061]; TSC1 (IntAct/BioGRID) [PMID 21653829].
GPATCH1 interacts with TSSC4 (IntAct/BioGRID) [PMID 26186194, 28514442, 28561026, 33961781]; USB1 (IntAct/BioGRID) [PMID 26186194, 28514442, 33961781]; WDR83 (IntAct/BioGRID) [PMID 26186194, 28514442, 33961781]; XRCC6 (BioGRID) [PMID 30585729]; YJU2 (IntAct/BioGRID) [PMID 26186194, 28514442, 33961781]; ZCCHC10 (BioGRID) [PMID 33961781]; ZRANB1 (BioGRID) [PMID 35944360].
GPATCH1 is in a complex with ALYREF (CORUM) [PMID 11991638]; AQR (CORUM) [PMID 11991638]; CACTIN (CORUM) [PMID 11991638]; CDC40 (CORUM) [PMID 11991638]; CDC5L (CORUM) [PMID 11991638]; CRNKL1 (CORUM) [PMID 11991638]; CWC15 (CORUM) [PMID 11991638]; CWC22 (CORUM) [PMID 11991638]; CWC27 (CORUM) [PMID 11991638]; DDX23 (CORUM) [PMID 11991638]; DDX41 (CORUM) [PMID 11991638]; DDX5 (CORUM) [PMID 11991638]; DHX35 (CORUM) [PMID 11991638]; DHX38 (CORUM) [PMID 11991638]; DHX8 (CORUM) [PMID 11991638]; EFTUD2 (CORUM) [PMID 11991638]; EIF4A3 (CORUM) [PMID 11991638]; ESS2 (CORUM) [PMID 11991638]; FRG1 (CORUM) [PMID 11991638]; HNRNPA1 (CORUM) [PMID 11991638]; HNRNPA2B1 (CORUM) [PMID 11991638]; HNRNPA3 (CORUM) [PMID 11991638]; HNRNPC (CORUM) [PMID 11991638]; HNRNPF (CORUM) [PMID 11991638]; HNRNPH1 (CORUM) [PMID 11991638].
GPATCH1 is in a complex with HNRNPK (CORUM) [PMID 11991638]; HNRNPM (CORUM) [PMID 11991638]; HNRNPR (CORUM) [PMID 11991638]; HNRNPU (CORUM) [PMID 11991638]; ISY1 (CORUM) [PMID 11991638]; LSM2 (CORUM) [PMID 11991638]; LSM3 (CORUM) [PMID 11991638]; MAGOH (CORUM) [PMID 11991638]; MTREX (CORUM) [PMID 11991638]; PABPC1 (CORUM) [PMID 11991638]; PLRG1 (CORUM) [PMID 11991638]; PNN (CORUM) [PMID 11991638]; PPIE (CORUM) [PMID 11991638]; PPIL1 (CORUM) [PMID 11991638]; PPIL3 (CORUM) [PMID 11991638]; PPWD1 (CORUM) [PMID 11991638]; PRP4K (CORUM) [PMID 11991638]; PRPF19 (CORUM) [PMID 11991638]; PRPF6 (CORUM) [PMID 11991638]; PRPF8 (CORUM) [PMID 11991638]; RALY (CORUM) [PMID 11991638]; RBM22 (CORUM) [PMID 11991638]; RBM8A (CORUM) [PMID 11991638]; RBMX (CORUM) [PMID 11991638]; SART1 (CORUM) [PMID 11991638].
GPATCH1 is in a complex with SF3A1 (CORUM) [PMID 11991638]; SF3A2 (CORUM) [PMID 11991638]; SF3A3 (CORUM) [PMID 11991638]; SF3B1 (CORUM) [PMID 11991638]; SF3B2 (CORUM) [PMID 11991638]; SF3B3 (CORUM) [PMID 11991638]; SLU7 (CORUM) [PMID 11991638]; SNRNP200 (CORUM) [PMID 11991638]; SNRNP40 (CORUM) [PMID 11991638]; SNRPA1 (CORUM) [PMID 11991638]; SNRPB (CORUM) [PMID 11991638]; SNRPB2 (CORUM) [PMID 11991638]; SNRPD1 (CORUM) [PMID 11991638]; SNRPD2 (CORUM) [PMID 11991638]; SNRPD3 (CORUM) [PMID 11991638]; SNRPE (CORUM) [PMID 11991638]; SNRPF (CORUM) [PMID 11991638]; SNRPG (CORUM) [PMID 11991638]; SNW1 (CORUM) [PMID 11991638]; SRRM1 (CORUM) [PMID 11991638]; SRRM2 (CORUM) [PMID 11991638]; SRSF1 (CORUM) [PMID 11991638]; SYF2 (CORUM) [PMID 11991638]; SYNCRIP (CORUM) [PMID 11991638]; TFIP11 (CORUM) [PMID 11991638].
GPATCH1 is in a complex with U2AF1 (CORUM) [PMID 11991638]; WDR83 (CORUM) [PMID 11991638]; XAB2 (CORUM) [PMID 11991638]; ZCCHC8 (CORUM) [PMID 11991638].